# 1,3-beta-D-glucan synthase activity

Organism: Candidozyma auris
Source: Gene Ontology annotations
Aspect: molecular function
Evidence codes: IEA electronic annotation

Catalysis of the reaction: UDP-glucose + [(1->3)-beta-D-glucosyl](n) = UDP + [(1->3)-beta-D-glucosyl](n+1).

Genes annotated directly (3):
- CJI97_000983: enables, IEA
- CJI97_001040: enables, IEA
- FKS2: enables, IEA

Identifier: GO:0003843
Synonyms: beta-1,3-glucan synthase activity; callose synthase activity
Parent terms: is a UDP-glucosyltransferase activity
